rostrocaudal neural tube patterning
Rattus norvegicus, Gene Ontology annotations

The process in which the neural tube is divided into specific regions along the rostrocaudal axis.

Identifier: GO:0021903
Parent terms: is a anterior/posterior pattern specification; part of neural tube patterning
Child terms with annotated genes: forebrain-midbrain boundary formation (1); zona limitans intrathalamica formation (1); midbrain-hindbrain boundary development (9)
Aspect: biological process
Evidence codes: ISO sequence orthology

Genes annotated directly (3):
- Sox17 (SRY-box transcription factor 17): acts upstream of or within, ISO
- Atp6ap2 (ATPase H+ transporting accessory protein 2): involved in, ISO
- Bmi1 (BMI1 proto-oncogene, polycomb ring finger): acts upstream of or within, ISO

Further genes annotated to more specific terms (11):
- Pax6 (paired box 6)
- Kdm2b (lysine demethylase 2B)
- Lrp6 (LDL receptor related protein 6)
- En1 (engrailed homeobox 1)
- Ssbp3 (single stranded DNA binding protein 3)
- Hes3 (hes family bHLH transcription factor 3)
- Wnt1 (Wnt family member 1)
- Fgf8 (fibroblast growth factor 8)
- Gbx2 (gastrulation brain homeobox 2)
- Hes1 (hes family bHLH transcription factor 1)
- Shh (sonic hedgehog signaling molecule)
